microRNA set: regulation of actin filament organization (GO:0110053)
Species: Rattus norvegicus
Database: miEAA, GO Annotations indirect mature

microRNAs (1):
rno-miR-1-3p
